# PPARG (peroxisome proliferator activated receptor gamma) (part 4 of 4)

Organism: Homo sapiens
Source: TFLink, small- and large-scale evidence

Targets, continued:
GBP5 CRTAM RAB22A RTN2 NQO1 SRARP ARL8A MC5R P4HB AGTR1 GATD3 KIF27 ZNF213 ACER2 SS18L1 PALB2 TMEM9B ETHE1 SLC14A1 ALS2 IRF1 ADAMTS6 FOXL2 ANKRD13A NRN1L
GSKIP E2F2 LYPLA1 HMGB3 MYO15A IL10 MYO1C TRIM9 MRPS11 CPSF7 PPFIA1 DNAH11 EPHB2 TMEM120B LARP4 C18orf54 CTTNBP2NL SMNDC1 SPATA1 NTF3 LAD1 MRPL16 TMEM259 EMP2 MOB3C
TMC4 LOX ZBTB7C GTF2B RBM15B CCDC69 TSSK3 CLPTM1L RBM7 OPN3 DFFB ANKRD39 PODXL TULP2 SFTPC CDK15 CYP4F8 TNRC18 PDE4B ZNF136 BRD7 CKAP5 IL17RD GYG1 PDK4
CKAP2L APTX FKRP LY96 ZBED8 KCNIP2 RUVBL2 KLK12 LRRC52 DLGAP5 PRPH2 TRMT61B STARD6 HBEGF THSD4 SRRM2 C12orf76 MGAT4B HOXA3 ING3 PIWIL4 KCNC4 MAGED2 DDIT4 MPO
UPF3B PPIP5K2 NAPSA TNFSF15 LRRC56 PEX11G TATDN1 TMEM11 MPP1 DLGAP2 HNRNPL GABBR2 ARHGAP15 ADAMTSL1 ARL4A SNX11 NLRC3 ZNF845 SPACDR RACK1 ALOX12B MTG1 PIP5K1C SEC61B ALDH3B2
AMZ1 CARM1 HYI HSD3B1 STARD9 ABCC10 PRRC2C ZNF772 PRCP FOXO1 CHRNG PCMTD1 ZNF189 SPNS2 SAXO2 EFNB1 SERBP1 ISLR RYR2 SOX30 CLUH DLX6 TRIML2 EPN1 MT1A
RPAP1 STX8 VIPR1 DYM TPX2 SNX2 GPSM2 FAM171A2 PLGRKT NOL7 LRRC40 KRT23 MMP20 GPATCH3 KDM2A GPAT4 SULF1 SPINT2 CCDC7 BROX PDIA2 TMBIM4 NDUFB9 PPARA DBR1
SLC7A4 MED12 HSDL2 MFSD2A C21orf58 NEU1 NMT2 NXT1 TASOR2 C2CD2L RALBP1 POC1B-GALNT4 SCCPDH GIMAP1 PRKAA1 PINLYP SSTR2 ATXN2L CEP192 CYP1A1 PHACTR4 RP2 IDH1 TSKU SLC10A6
PLEKHG4 DDX49 MRFAP1L1 ARL17A PFDN1 TRIM45 TMSB4X RDH10 ICAM2 RAB27A PRH1 TRBV10-1 LINC02881 COX8A KSR2 AGFG2 ZNF155 C2orf80 CEACAM7 TAF1C NDOR1 TRAPPC13 XPO7 ACYP2 LYAR
FKSG63 MYD88 ST3GAL1 POLR1E NME1 CDKN2B ZNF793 CD96 KCTD20 TMEM178A TRIM24 PAQR7 IRF3 ATPAF2 MARCHF9 GPR183 DIS3L PACSIN2 C11orf98 DRC3 PPP1R12A SPATC1 AAMP PIGQ TNFAIP8
C1QC KIF16B PGGT1B GAB2 ATF6B SNRPE ADCY10 ZEB1 CDK5RAP1 RSL24D1 NAP1L5 XPO6 PLG DNAJB7 CNTLN GCC2 WDR20 MRTFA STIP1 CDV3 ZNF624 LFNG CALR3 NUP88 RNPC3
KLK2 CLMN TLCD4 TEX10 RABGGTA POGZ CRELD1 CDADC1 RSBN1L CAMSAP3 KRTAP4-9 EPC1 FGF13 DDI2 COL6A5 MILR1 ACTL10 KCNB1 CBR4 CCZ1B NFIL3 C10orf55 CLPX VPS37D APOL4
UBXN6 C14orf39 NUDT21 RAB1B MIP DDX55 ECI2 SIX5 TBC1D16 ATP1A2 RPL37A CCND3 RBM4 PPP2R2D EFCAB13 GIMAP2 ARL2BP FRYL INPP1 MAK KRTAP9-4 MX1 UFC1 PXDNL RAB3IP
IFNA6 TRARG1 TOMM6 GRM8 RBM24 USP39 ZNF692 ARF3 CIRBP JUP OR1F1 EXOC1 PRR5 CCDC110 PLS3 KIF15 SEC11C NEDD4 TTF1 WDR41 RNF166 BPIFB1 FOXN1 PPP1R2 ATP5MGL
MS4A4E ZNF513 PCMT1 PGLYRP2 DCLK3 WDR6 CEP43 RAC1 ABHD11 PGBD1 FGF18 OAT GNAT1 ZNF142 AP3D1 ZNF276 CRYGD SEC14L3 GMNN HSP90AA1 MICOS13 SERINC4 AVL9 RAD23B G6PC3
GATM CCNA1 SNRPD2 ADRA2C ERCC1 COL8A2 OCRL MYBL2 TSPAN9 GDE1 ACTG1 COL6A2 GATD1 SLC5A5 MTERF2 PA2G4 ALG12 PRDM16 STEAP4 NPEPL1 FCN2 CAPNS1 RNF123 TRBV9 SYNPR
CENPC CTCF CASQ1 RXFP3 GGACT DMGDH MMGT1 COX5B NAA38 PDE4A MEI1 PTGS1 SRL ZNF320 TMEM39A SMARCD3 SERPINI1 PLEKHM1 CTNNBIP1 PPP1R12C EGR3 CORO7-PAM16 DKFZp434P228 ECPAS SCUBE2
TOPBP1 CSMD3 KCNH4 HSPA8 POLR2E CMYA5 CD59 CEP76 PRUNE2 ZDHHC24 HEXD PSG2 DNAJC28 SNRPG ZAR1L RAF1 KCNJ1 LRRC17 FKBP10 TRAJ1 CCDC177 TAGLN HHEX ANXA11 DYSF
MED13 SLC8B1 ABHD5 IDI1 THYN1 PELI1 ZNF304 GNG12 PRRX1 CHD4 SNAI2 NHSL2 C9orf152 RTL8C NFATC2IP UNC93B1 GRHL3 TBCB IRAK3 SDHD SMARCB1 DDX28 SLC39A14 PSD2 PRLHR
CUBN CXorf58 UFL1 TRBV5-4 HOMER2 NBN UBFD1 CRMP1 DTWD1 FOXRED1 SH3BGRL ASB9 TYRO3 SLC15A5 DCAF1 ATP5F1E RBBP8 THAP3 MIGA1 DIP2C GGT7 MTIF2 MTCL2 ZNF185 PLCXD1
MAP3K1 ERGIC2 MORC3 PKMYT1 TJP2 PLCD4 KBTBD11 SACK1E FGF17 CTSB L3HYPDH GPR135 ZNF445 EEF2 KCNA7 PPP1R9B ZNHIT3 ANAPC11 SLC25A28 HOOK3 TMC1 SELL RNF214 KCNU1 SRFBP1
PRAG1 GREB1L SLC16A6 PHF8 TRAV12-2 RGS20 NEGR1 EIF3G CNTN6 ST3GAL3 CTBS SLC7A6 DMRTA2 TMEM266 ABCC8 CRY1 BOLL CPSF6 PNPLA1 SOHLH2 KLK13 PPEF2 TSPAN10 TRIM32 KCNK3
CHRD NDRG3 RNF130 EEPD1 CTDSPL TRERF1 IPO13 FLVCR2 NRIP3 CNOT10 MTMR4 PLXNB2 LLGL1 CLASRP FNDC5 PAK1IP1 LCN8 SLC26A4 RET RPL34 NKAIN1 TIMM8B ARHGAP5 VSIR SYNGR1
ZDHHC2 EPB41L4B PDXDC1 TCAF2C R3HDM2 EYA3 MAP1B CENPU CAPN3 MCOLN1 NR2E1 ASAP2 CR2 TMEM265 NXN CETN3 FAM151B RNF103 POMK GFPT2 SCAMP1 ZNF112 UBE2H ELAPOR2 PLEKHO2
E2F3 KIFC1 NKIRAS2 ADPRS TEKT3 ZNF470 RNF115 MAP2K2 SHCBP1 CTPS1 IDH3B MTX3 CCDC192 MICOS10-NBL1 SYCE2 DBNDD1 CPAMD8 CNTN4 EIF4E CARD17P IFT52 TATDN2 TRIM13 TRNP1 DIABLO
MLLT1 PELI3 CTNNA3 YME1L1 CLINT1 IL4I1 ATG101 HIC1 RPL27A PLEKHG5 UPF3A NDUFA3 PRSS36 CRYBG1 TRIM28 TRNAU1AP FAM181B H2AC18 LIPA FAM3B C2CD5 ARRDC3 GAS6 PDLIM2 TBR1
RAB11FIP1 PLPP3 GTF3C3 PLEKHA5 CDC23 KLHL34 GP6 CENPW SPATS2 C19orf33 TCEA3 SLC25A48 SLC46A1 COPS7B ATXN2 CTHRC1 ZNF354C PGAP6 DELEC1 CLCN7 KIAA1586 RNASEL FFAR4 FCER1G TTC39B
PCGF3 MBLAC2 SLC22A2 UNC5B NXF5 GPHRA SYNC CARHSP1 GPX4 CBFA2T3 ALDH2 RNF34 PTS IGFBP3 NRG2 CHAC1 NANOS3 NTN5 PSD PPARGC1B PPP1CA CPNE8 RANBP3L BNIP1 SENP3-EIF4A1
LINS1 CDC42EP3 CAMKV SLIRP AKR1C3 GNA13 OR6Q1 RAB17 ARB2A RIBC1 ARHGAP31 ARHGEF9 UBTD2 SLC20A1 ODAD2 GPRC5D NDUFA5 NPAS4 SPTBN5 CTNNAL1 DDX54 ROBO4 MEOX1 ZDHHC17 TMED8
FAM168A RILPL1 NRGN ADM5 C20orf204 SMC3 AHCY MPV17L2 RAPGEF5 DNA2 BLTP3A KAT7 IQANK1 MARS1 PLEKHA6 AADACL3 LGALSL ZNF425 FREY1 FMN1 INTS4 TMEM247 URB2 MISFA PUS7L
MAGEF1 SLC2A12 LCAT CLMP C20orf202 TC2N TRANK1 FBXL7 ZEB2 TNFSF9 CST6 DOCK8 NIPA2 ZNF93 FANCG ZNF442 MOSMO DNAJC12 PRSS21 CIART ALDH7A1 CHD6 CCDC43 ARHGAP30 FPR3
TMEM44 HSPBAP1 ARMCX6 BTG3 GALNT17 FRS2 GPAM RBM34 DGAT2 HPR DEFB121 NPAT PTPA ABCB9 ZIC5 ULBP2 DNAL4 TTC17 RBM12 CELF3 TMEM271 ERN1 S100A3 UGT3A1 WFIKKN1
RHBDF2 FBXO32 ETF1 ANKMY2 EBAG9 ZNF740 GPR146 EEF1AKMT3 SLC6A6 SLC25A53 DYNC1H1 SSR3 MAP4K4 ATP10D ZNF253 TMEM145 MFSD8 PABPC1L INIP STK11IP HHATL IFRD2 LILRA2 PMP2 HYLS1
LIN52 ITIH2 LAMP1 RASIP1 ARID4B BCL2L14 CTNNB1 STOML1 ACSF3 BUD31 HMHB1 ANKMY1 CD300C RND2 SYS1 RAD51C SOX9 ACTR10 SHROOM2 TOMM34 CAB39L CAPN5 PPEF1 SAMD8 LYRM2
DDX46 PMEL NDST1 SHBG MAPKBP1 CCDC167 TRAM1L1 ANKH ZNF783 CCDC93 PKD1L2 HEBP1 RSPH4A GET3 SLBP TARS2 GSK3B SDHAF2 TRAV26-1 TELO2 ACTR3B AZI2 TMEM268 FEZF1 YWHAE
ACTR2 CEACAM3 TRIP13 GPR55 GAB1 CARD8 SEMA6A PER1 IQCM PLA2G4D ZYG11B MAP4K1 TAL1 IMMT C1QTNF1 CYP2D7 TG DHRS9 PEBP1 ZNF653 LRRC8E GIPC2 LPL DCAF7 RPH3AL
DCTD UBC WDR83 CDK11B VGLL2 BEAN1 TRIM17 BLOC1S1 CELF6 TARDBP OR2Y1 EXOSC5 TRPS1 KPNA7 CACNA1C LMNA SLC1A4 PRELP CD83 WARS2 MTHFD2L SMIM15 LYVE1 PSMB6 ZNF614
PRKD2 ZKSCAN2 PTBP2 BRAT1 RARG RAD51AP2 RENBP CD72 PWWP2A ANAPC16 NAA40 ZNF770 GPRC5C RPGRIP1 DNM2 USP45 MPZL2 EYS PNPLA7 C11orf97 VAX1 MED23 STAC2 WHR1 SULT1B1
CAP1 LYPD6B INTS5 TLR9 REST ZNF668 HLA-C OPALIN HCRTR2 SMOX TP53I11 RBMXL1 PNRC2 LDB2 NUAK2 ZNF81 ZNF551 TZMP1 VCP MTUS1 RNF183 DRAM2 REPS2 SLC19A2 TRPV2
C22orf15 FES NAP1L4 SPAG17 WNK3 BZW1 AKAP6 EFNA5 AQP9 RAET1E HSPA14 DIS3 VANGL1 COQ10A CSNK1G1 PNPLA8 SETD5 GALNT14 ZNF511-PRAP1 ZNF517 NCOA2 NR1I3 PLXNA4 CFAP298-TCP10L TIMP4
FABP1 LONP1 FLI1 PCYOX1L CRLS1 BHLHA15 HOXB1 PRKN SLC2A14 POU5F1 POLR2M SKIC2 ASPN FBXW5 ANKRD66 TUBA4A SSR2 UTP15 ZBTB7B ZNF786 IL18 ADGRG6 SFI1 DUSP13B IRGM
LTK ARHGEF7 CLEC4D RPL24 LCN12 LOXL1 RTRAF RANBP3 UBR3 RBIS RPRM KRTAP10-12 CWH43 SLC12A5 ERGIC1 STK3 ALYREF PIM1 JOSD1 BACE2 PNMT NOC4L ZNF821 SNAPC4 SYCE3
NUP93 NF1 HR ZSCAN4 RBL2 TRIM56 COL16A1 NUDT11 TRMT9B GTF2A2 PFN1 PCK1 DUSP2 C11orf71 SWSAP1 SUN3 VMA12 CYB5A PAFAH1B3 SPATA32 INPP5F WDR73 CSMD2 SULT1C3 STPG3
MIEF1 NELFB IGFBP7 PILRA INTS14 BCKDHA INTS13 FANCM CLEC4C USP21 ACAP1 CACNA2D3 DENND1A TNFSF12 ENO1 RPS15 MRE11 DPYSL2 USP19 EPOP EPHB6 PTPDC1 GNA15 NUBP2 SLPI
ZHX2 PYHIN1 HELB PLAT KCNA2 ANGPTL8 DUSP7 VAPB ZDHHC4 RGS8 ZNF775 GLIPR1L1 MT1M ABCA3 PRR3 PRXL2C MTTP OSTM1 GPR107 MATCAP1 NDUFAF4 ZFP28 IGKV2D-30 NUDT14 PPP2R1B
PTCD2 SLC24A5 ATM IGLV1-36 POU2F1 OCIAD2 MANSC1 CDNF WDR53 PDGFA AGRN ZHX1 SCAF1 BICC1 CHURC1 AP1M2 OLA1 RNASE12 ACSF2 TIMP3 CENPK HDGFL3 MPZL1 H2BC4 COA4
CAPN11 LMOD1 HERC1 GPR6 C2orf81 FBXW9 NBR1 CEBPB SAA4 PRMT3 ERI1 BMPR1B GTF2A1 PROSER2 SLC47A1 CD209 CDK5 FMNL1 ALG3 ICE2 POC5 ADRA1A DOC2A NRG1 EEF1A1
SETD9 IFNA1 POLR1G NCKAP5L MPDU1 HMMR SEC16A FERMT3 CFL1 SNAI3 PSMF1 MRPL48 SMCO1 USP1 RC3H1 UBE2L5 STMP1 ACVR2A CTSL SRRM1 NOC2L FBXW10B FCGRT GNG5 MRPL38
PIN1 MNT DDAH2 HIPK4 PAG1 MYH9 GHRL RNASE4 C6orf52 TMPRSS3 UBE2A ETS1 IWS1 ZNF124 NPIPB2 OR52E6 RSRP1 PTCH1 TMEM184C HOMER3 PLA2R1 MCM2 CLSTN3 POLR3D TRAPPC8
RHOH BMP7 SSTR5 DEPP1 TRIM2 TBC1D9B MAD2L1 CAMSAP1 TOR3A C5AR2 TOMM5 MRPL34 ORC3 LRRTM1 FTSJ1 KMT2A PPFIA4 C1orf146 DPY19L2 GH2 MYCBP2 ALKBH7 MN1 NDUFA2 ST6GALNAC5
ATP5MF-PTCD1 BICDL1 HMCES LIG4 CEP104 NOP14 PDGFC COA3 RRAGA ANKEF1 PIK3R5 ME1 ACTR1B BOC PDE6H MAK16 CBS SAPCD1 SLC13A1 SMIM13 CREB1 PI4K2A FAM199X PROX2 TIMM22
UBE2T FAM227B RTP3 CREB5 TGIF2 MMUT STARD10 GATA6 CD99L2 ZNF263 PORCN GMDS THEMIS2 PGRMC1 BCS1L RELB C4orf50 OR7A10 GPX5 GRIA3 TASP1 ZRANB3 XAGE5 LDHC VCPIP1
SPRED3 DNAJB6 ZNF669 TAF4 GMPS CARD16 FBXL13 RBPMS LARP1 RIMKLB VARS2 WDR24 TNK1 EXT1 RCE1 EIF2B5 IFT70B GALNT5 BRICD5 ABCG1 SLX9 CHMP2B RAB38 ZFP91 ELF3
TIGD2 CENPQ AMBRA1 SKIDA1 ZNF418 TMEM86B HDLBP UAP1 HOXA7 KNCN NEDD8-MDP1 COL18A1 EIPR1 NFKBIA CEP350 CLDN11 KIF6 SEC61G CYTH2 CHCT1 TSPAN15 EYA2 RPP14 ACP1 HJV
CAPN10 IER3 PPP5C SYCP3 CHAMP1 A2ML1 TCF19 SMURF1 CCDC178 SF3A3 SLC35F3 NME4 GABRA5 DTHD1 ZDHHC21 SPR CADM2 ARMC9 BRD3 TRMT44 RFTN2 USPL1 IL12RB1 ARPC4 SYT7
RAB35 NOSIP NELFA ZNF135 BTG2 PLSCR1 OPTN TBX6 VWA5B1 ACSL4 TPST2 BDH2 HAPLN1 PBXIP1 NLGN2 NOB1 FHL3 ZNF396 FRA10AC1 STRA6 PTPRU LEPR MKI67 FNDC7 DNAJC1
FBXO27 ELP5 BTN2A2 OTOR COL11A2 RPL17 OTUD7B ENTHD1 OXNAD1 PPP1CB SIPA1 THRSP PGRMC2 PSENEN CHMP2A LOC102724560 IL20RA RDH12 PRPF19 UBL5 MT1E OR4K5 RBM14 TYW1B INSYN2A
C3orf38 HCFC1R1 FBXO42 MAPK10 NOS3 ABHD17C PHGDH ODAD1 ACVR1C STBD1 IQCH GPR160 ST3GAL2 CEL APPL1 CLTB NOP10 TAF4B FIBCD1 C2orf76 UQCRC2 C3orf49 ACY3 TIGD1 CCNI
CCDC51 GABRA3 SSH2 CYP4F22 CD163 MATR3 NDST2 CSNK2A2 GNAI2 DST ZBTB43 PRDX6 ARFGEF1 ZNF333 INHBC UBE2L3 ORMDL3 MBD5 GUSB GYPC ZNF789 NUF2 TIMM9 PROK1 INMT-MINDY4
POLI CLDN8 GFOD2 GOLGA8B BTG1 ADK SPATA31G1 TIPRL SRM PLPP5 EPB42 SHANK2 FSTL5 ANKRD13D KIFC2 COA7 FRMD4A RNFT2 TKFC TSC22D1 SPP1 CPLX2 FAM9A CDK12 SSMEM1
MOV10L1 C2orf92 B4GALT5 ZFP90 KIF24 SLC35E2B SAE1 SLCO4A1 SVEP1 SLC9D1 MAP3K6 MFSD1 OR9Q1 CRABP2 GSDMC SLC9A4 BATF KCTD9 XPNPEP3 IL33R ADI1 SASS6 RRAS2 AIF1L AJAP1
SOX17 EBF4 GGA1 TNXB SACK1F LIMA1 ADORA2A NTAN1 ZNF322 S100A5 SERPINE2 HMGN4 SRR FAM43B GET1 WRAP53 ADAMTSL4 MPP3 DCLK1 SHC3 POGLUT3 CDC25A TBC1D5 CYP4F12 ARFIP1
CHCHD5 HBM GRAMD2B ABHD17B ERCC5 EFNA1 SLC24A1 AIFM3 EFNA4 RAB39A UQCRB MDGA1 PRKRIP1 RIMKLA TCFL5 SIGLEC7 MOSPD2 ZNF79 CAMK2B GVQW3 B9D2 ZNF573 ZFAND1 SLC25A12 KCTD2
AIFM1 RAB24 UBAC2 RCBTB1 ACOT6 TBCEL GSTZ1 FZD3 OGT EXOC8 PCBP4 PHLDA3 GATAD1 SLC5A10 MAN1A1 MAT2A ASAH2B HYCC1 GINM1 HGFAC ZCCHC3 ARHGAP25 STKLD1 CA1 TRIM38
ZNF780A CXCL14 RBBP6 TYSND1 GLOD4 FAAP24 HYOU1 TBK1 DEPDC1 OMP SEC23A SERP2 ADGRG3 FAM241B RBM33 CAPSL OSTF1 FILIP1L ADHFE1 CDS1 ZNF500 OTUD3 SLC25A24 ADIPOR2 TMEM150C
MKRN3 HOXC11 ERF TRAPPC2 SLC9B1 BORA HMGA1 ACOT11 WT1 NTNG1 NME6 MAPKAPK3 CIRSR BECN1 CA5A TPM1 DNASE2B SNF8 LAMP2 CSNK1G2 CENPM HUWE1 EHBP1L1 KLHL27 ZFP1
TJP3 MUC20 RPS10 MEIS1 PEF1 DARS2 STC2 FBXL18 PRDX2 CDCP1 WTIP CDH24 AKAP17A BTBD3 IGF1R SH2B1 PRTFDC1 SLC35A3 SDR16C5 SLC4A8 ZNF432 SAXO6 ABCA1 C1orf53 BANP
GNAI3 GSX2 LAPTM4A ZNF440 ZNF286B CCL13 PDHB STAM2 DTYMK FBXL3 C1orf141 KRTAP2-4 FOXP2 LILRB3 COL4A2 TRBV17 GP2 CSHL1 STK35 DLL4 ATXN3 DPF3 IL27 UBL4A LAMC2
ZNF266 CR1 LINGO4 RECK ATF7 SPAG5 PHB2 CTSE OR4S1 TSPAN13 TBC1D20 TOE1 APOA2 GRK3 WDFY1 ARG1 GAS7 KIF20B ATOSB CCDC62 ZNF619 TM9SF1 GCLC AKT1 EVA1B
PRKAR1B RHOC TMEFF1 TRIM3 HARBI1 ARID1B TCP1 SMG9 SETD6 ITM2C SUCLA2 GOLGB1 SALL2 RIIAD1 GIMAP6 LYG1 FAP G0S2 ROPN1B SCLT1 PSMC3 SLC6A12 ADGRB1 POGLUT1 IGLV5-52
PAX3 NPAS2 ARK2N FILIP1 ATP13A3 CD36 PGCKA1 WIPI2 SCNN1B POP5 SYNJ1 STK4 CFAP418 B4GAT1 MTERF1 C8A NEDD4L EML5 CRACD ZC3H3 CCR1 ENPP2 FBXO9 FAM194C SNRNP48
C19orf53 MOCS2 MYPOP SLC30A9 SPAG7 ANK3 MFAP3L NOP9 DPM2 STK17A MRPL3 DNAJC25-GNG10 MAJIN RGS14 ZNF879 IDH3G ABCC6 TBX5 MPND NEDD9 MFN2 GLG1 PARS2 UBE2U DUSP21
ZC3H7A FOXJ2 C5orf22 SLC45A1 TYW2 PPP6C MVK WDTC1 RASGRP1 MYL12A GDA RPRD1A CCT4 ZNF844 ZDHHC9 UBE2D3 NDUFAF1 CYB5R4 LRRC75B DNAJC2 NAPG COL26A1 WDR13 SHC4 NR4A1
TMED5 HMOX1 WNT2B LENG8 KMT2B AAMDC MTDH SLC25A15 BCAP31 KANSL1L PLP2 DDB1 FDFT1 LMO4 FGFBP2 LZTS1 ZNFX1 CACNA1D LYZ IL15 PAPLN TMEM176A PEAK1 OSCAR GPALPP1
SLC4A1 PRB4 PHYH PTRH1 WAPL EEF1G PPM1F AP1G1 ZFP69 EIF3B CD44 CHRM1 NAA60 SFTA2 KCTD13 HRC ITGAM PSMB5 IGHD3-3 CLEC3A PSMA5 RAB8A CCSER1 GULP1 ZNF835
CDKN3 TAFA5 AGPAT3 ZSCAN32 MASTL IDO1 ZNF654 CIB4 FYCO1 TRMU NEB DEFB103A MYORG C16orf95 SLC8A1 SMAP1 RERE SUDS3 FSTL4 VGLL3 ABI3 CCM2L MPHOSPH8 HIF1AN EBF1
GLRX5 SHOX2 BTN1A1 ABCG5 GPR17 SF3B2 BRCA1 LRATD2 CCDC163 THRAP3 KRT222 HORMAD1 KRT4 ACHE KDM6A CLEC18B RPP40 PRKCE REEP5 CNBP UQCC1 MARVELD1 PDSS2 USO1 RBM5
CH25H SLC35F5 RLIG1 BRMS1 HOXD11 PQBP1 TTC5 CRACR2A ARHGEF40 CHPT1 PTGR2 ARK2C ANO7 ANXA2 MEX3D PDCD2 FBXO31 KIAA0825 TCN1 ZNF607 MFAP4 ERLN SLC4A11 DEAF1 POMP
CDHR4 AAGAB ARL5C CBX5 GUCA2A SMTNL2 RHOF LIPT2 ZNF239 NADK2 NKPD1 KIAA0319 ZNF784 CRIPTO HNRNPLL VSNL1 SIX1 MAT2B CAPN1 NDUFS1 ZNF738 GAN PANK2 EIF3A TMEM47
ITGAL FAM216B RAB40B SASH3 FAM177B POFUT2 CPZ SLC22A4 NIFK CEP290 DVL2 PIK3R3 ZNF627 PROM2 NLK EVI2B DYRK1A TMEM59L CRLF3 ANKRD18A GADD45G INKA1 ZC3H7B CBY3 MKRN2OS
AGA DHRS2 SERHL2 DPF1 SYN1 PISD ZMYM5 CERK GPC2 TMEM54 FSIP1 NUBPL CD53 CD163L1 TRAJ25 LRRC74B ZBTB2 QRICH1 TMEM101 PVR RCN3 SENP6 STARD13 SLIRP-OT1 SLC67A1
HDAC5 DKK3 TMA7 GALNT2 TXNDC15 SYNJ2BP-COX16 C19orf38 MAP4 ZBTB1 CHST10 NTF4 P4HA3 ZNF17 ALG11 BCL2A1 SEC61A1 RNF25 FHIP1A UBE2V2 PTRHD1 ODR4 PRSS35 SNX4 RIPOR3 CISD2
CILP2 ZC3H11A SMIM21 TCTN3 SOX2 ZKSCAN4 LOC645967 INVS ATAD3B NALF1 LINC03041 SLC7A5 RAMP2 AMPD3 NDC1 LITAF POP4 MRPS28 HFE EIF4ENIF1 ENPP6 NXF1 EMP3 TEF GALNTL6
NIBAN1 THEM6 IQCJ-SCHIP1 KLHL25 TTYH1 LRSAM1 KLHDC9 ELAC1 DUSP8 EAF1 CACNA1H RPL21 ARHGEF2 ZNF888 SCAI CNOT1 APPL2 FIBP VAMP7 PPAT ALG13 MAP1A RPL22 NUDT9 COBL
SARNP TMTC3 CCSER2 MBTPS2 RAB18 GPX1 KRTDAP TRAPPC4 CFAP91 TUFT1 GIMAP4 ATP1A1 HOXB13 MDFI CFAP300 TBC1D4 ESAM UGT2B15 PXDC1 SRC KATNIP TTR CRADD SLC26A8 IL12A
GK ZFPL1 FAM9C CUL4A EID1 PLIN5 CASD1 TOP1MT ACO2 ABCC11 HEG1 LOC400499 SLC25A20 RUBCN PSME3 PPOX MSX1 C11orf52 NUDT18 UBA3 ARRDC2 COG4 TLE6 IRF2 FAM124B
WDR36 PSMA6 CHAF1A PFKFB4 MREG ARMCX2 KDM1B PNMA8C ACTA2 AFAP1L2 USP31 ZIC2 GCSAM PTPN12 CCND2 COXFA4 HSPD1 HSF1 SAMD15 EIF2S3B HDDC3 LNP1 ZNF486 CDK2AP1 IDE
SRPRB AKNAD1 CDKAL1 DDX60 KRT6C GPR63 PCYT2 FSD1L ZNF665 POLR1H MRRF HCFC2 ATP11C PRR11 DPH6 COMMD2 AK7 ZNF626 LETM1 GAA POLR3K HMGCL FAM149A PSCA DEF8
DENND5A EP400P1 ZNF420 C1QTNF5 MS4A15 DR1 PARP3 AKAP3 PPHLN1 CPVL TRMT10B OTOP3 CLIC5 TAS1R1 GREM2 OR2C1 GPR85 ZNF655 RBM6 ZNF658 ITGAV LARP7 DERL3 C8orf76 CELSR3
JMJD7 NAALADL1 C1orf122 CDC42BPA COMMD5 CHCHD1 UNC13D S1PR4 R3HDM4 MERTK RNF43 UGT1A10 ABCC1 PARM1 NAA11 PEX10 SPAST DNAJC22 LRRC59 BST1 ABHD12B KIF2A TM2D1 NDUFS6 GTSF1L
CHRNB2 ANKRD26 TUBB2B PCDHGA2 JAK1 SIRT6 CFAP61 IRF6 CDC25C ZNF117 FHL5 OAZ2 TOLLIP DLGAP4 EPB41L5 CREB3L1 SCGB1D1 FAM193B CAPS2 MINK1 RASA4B GLDN ARHGDIA SPANXB1 PLA2G6
ETV2 CAMK2N2 PPIB SUSD3 STAC3 FAHD2B GSG1 PPP1R3B COX7A2L L1CAM LSM6 CIZ1 CIMIP6 FBXW7 RASGRF1 TNFSF14 P3H3 FADS2 C1orf174 EMC4 ACVR2B USP10 RNF19A FAM25G MEGF9
STK16 PSMD4 CD109 TOP2B TAOK1 ORC5 EPHA1 RPL17-C18orf32 CYP19A1 PECAM1 VXN NCOA4 ANXA13 MRPS21 PLCG1 DDX1 FAM185A CORO1B RWDD4 NFATC3 RBM3 GNAO1 TAF13 TMEM50A FAM8A1
PPP1R26 TREX1 PACS2 SP3 RFLNA ATP6V1C2 MED10 P3H4 TNFRSF10B ENOX2 LRCH1 IGF2 VPS37A ZNF335 ZMIZ1 LY9 PRKAR2A GATA2 ITPKB TRDN HRAS ISG20 FKBP2 SOWAHB WDFY3
CSRNP1 FMNL2 RPL29 GLI4 MT-ATP6 NUTM1 FKSG49 ZSCAN21 CNOT4 GTPBP4 GSX1 LRRC8B PRSS27 NEUROD4 H6PD FSTL1 HOXA2 CWF19L1 HILPDA ATRAID HOXB4 SLC29A3 PDE9A LAS1L GC
S100A14 CCL8 SEL1L TMEM158 ANXA5 CARNMT1 MTOR TRBV5-5 AZGP1 PHF19 NBPF1 PCSK6 RNF40 PPP1R14B ADGRF1 VAMP5 THUMPD1 MAN2C1 XRCC3 ARPC5L RDX POLA1 ADPRHL1 ONECUT1 NTAQ1
SRPK2 CCN5 RNF212 ANKRD31 SRSF9 PATE1 SCARA5 VCF1 RAB5B MCTP2 USP20 MFAP3 LY6G6D TSPAN2 KNL1 TINAG GPER1 MYCT1 NCOA6 MEAF6 COMMD8 F7 ERBB4 CLU CLEC20A
MSANTD3 ZNHIT6 ANKRD37 BHLHE41 UBE2Z EMG1 SOCS3 TFF3 PPP2R3C ICA1L OGFR GCAT DOCK4 MRPL30 PPP3CA RALB SDHA CX3CL1 MRM2 IL17RB COMT C3orf85 NPHP1 CLOCK TMEM107
FANK1 CCDC86 ZSCAN31 STEAP1B NUP153 JAKMIP3 SFT2D2 CMPK2 CHMP4C SFXN4 IGLV3-25 ZNF557 LDLRAP1 UVSSA METTL27 IL17RA STAT5A H2BC12 SLC12A9 RTN3 PHKA1 BIN3 NAT1 CLEC2L GSTA4
NR1D1 PTPN6 S100PBP LRP2 PSPC1 TMT1A NOMO1 RBMX SLC71A2 NMNAT3 NR1H3 EID3 XPO5 PSMD9 LMCD1 FOLR3 OR5D3 ROPN1 C5orf15 RAP1B BIVM PRXL2A ZNF791 CCDC198 CTDSP2
ZNF592 MICU3 TMEM263 IFNL4 KLHL30 CNOT12 SDC2 TNMD EXTL3 RGP1 SRP68 GCGR YIPF7 TPRKB STOX2 TRAP1 PCDHB12 CCDC28B TTI1 CXXC5 KRTAP10-6 MLF1 PRR13 TMC5 MRPL58
EVC2 VAV3 DZIP3 EML1 HMGN3 MBD6 YBX1 RGMB IZUMO4 SRSF8 PPP2CA CREB3L2 ZKSCAN3 NBAS CPNE5 ANKRD42 FCHO2 MAST3 IGFBP2 PPARGC1A REXO1 CHST12 ACOT12 CLCN3 PPP4R2
ESPNL C1QTNF9 ILF3 CD2AP KANK3 ZNF837 TRAJ53 ZNF141 SCN4B SKI GPT2 TMEM200C PREB TRIM26 CCNB2 P2RY11 TECTB TCF12 ETV6 KIAA2013 TMEM102 FAM13B RBM25 ADPRH DQX1
CXXC1 ELK4 MT-CO3 F2RL2 MSANTD2 ATOX1 LRRC66 PTGER2 BRINP2 PLEKHB1 PTPN11 TRAC DNMT3B NUMA1 SEZ6L2 MORN4 MRM1 BORCS5 FUOM TUBD1 RELT ZNF629 TRIM67 CATSPERD KLHL35
HELQ SI PPA1 HRCT1 BBS9 SLC67A2 SNX18 ID4 METTL17 INO80B-WBP1 EREG MLEC GDF5 MS4A10 RUNX3 HES2 UBXN1 H2AC4 KLHL8 GABARAPL1 ARMCX1 VWC2L TIPE1 ATP5F1D CAD
CCL3L1 TMEM245 CNN3 HDAC9 PUDP IGSF22 APOC4 ITGA2 ETFB CECR2 PNKD PRPF40B ASDURF VAMP8 SGCA KRABD5 HACD4 MS4A5 PET117 RUBCNL RBM4B OR2T4 MOGAT2 NFIX TNFAIP2
FGF10 CRYBB1 TMEM196 THAP2 CELF1 KHSRP PIGN AFAP1 FANCB MKS1 HARS1 KHDC4 NPC1L1 IGLV6-57 SH2D1B GAS1 IFRD1 CUEDC1 ZSCAN25 SH2D7 SRSF11 RSRC2 HAUS4 PRR15 MISP
ZMYM1 PPME1 SLC39A9 CYTH3 MSANTD1 TMIGD3 OR2AE1 SCUBE1 CD33 DIS3L2 AFP ABL1 KIAA1143 FAM153B NDUFS3 SLC1A7 BIN1 PINK1 GNG3 ADGRA2 GHRH PRSS23 HMBOX1 BRD9 TSEN54
SLC19A1 OS9 ZCWPW2 LBH CDKN2C SOD1 MOCS1 ZNF69 TENT5B UGT1A4 CHRNA10 FHIP1B MGST1 EVPLL TRAF1 RRAGC GAPDH SNX15 RAB11FIP4 ASL CXCR6 NPR2 ADAMTSL5 IST1 KDM8
PPM1M PASK FRK ZNF575 TNN CCDC142 RBBP7 PYGO1 MRPS22 CPB2 MOB2 SQSTM1 SMARCE1 ACER3 F2 TMEM109 SLC35F2 RNF2 RNF128 SYT1 MYL3 C15orf62 AK9 CENPX RPS28
TOGARAM2 UBA2 SIM2 CDC50A ANKRD13C-DT WWP2 SPX RETSAT DLG5 SCAMP5 NEXN ASH2L PCOLCE2 ANKRD6 CARD10 FAIM2 MRPL57 H2BC5 CXXC4 LTBP2 EPB41L1 CYB561 DCAF12L2 TMEM223 PEX19
INSL6 RTCA SLC37A3 SRP19 RIPK3 MYO10 NBPF19 EIF2AK1 FAM177A1 IL7 PCOLCE ST6GALNAC2 ATP5ME IFITM5 SERPINB1 GPCPD1 FERRY3 KIFC3 LIMD1 OPA3 BCL11B MPHOSPH9 FAM107B NPTXR DAG1
NUDT6 BCL2L2 PGBD5 AKAP1 RPA3 ELL CHFR DSPP SNRPC OR13F1 RSPH6A FZD10 TMED9 SSC5D ZNF337 POLR2C CLDND2 ATP2B1 OAS3 CCBE1 FAM25C ADAD2 ZSWIM1 KIR2DL3 IL18BP
MTREX TRAJ48 ME3 ZRSR2 MUC5AC CD300LF MAP7D1 EPHA2 MMP17 ARID5A NLRP3 ACTMAP NSA2 KIAA1671 RPL26 EXO5 VPS4B ZNF383 CCN4 SLX4IP SLC4A2 PROKR1 SLC60A2 CCT3 HSCB
ABHD3 PTGR3 MAP2K5 LY6K C11orf65 SEMA4D CBL LOC100509620 FEZ1 CTC1 GARRE1 ORMDL2 FABP2 BCL6B CNOT3 VPS8 HMGN1 PCED1A IL7R EPN3 SEPTIN7 TMEM132E PTCD3 THOC6 CD37
ISOC2 SYSRN ART1 ATP5MC1 EML2 AFG1L SMARCA1 RASAL3 FKBP7 BCL2L10 OGN HOXA5 PLA2G4C MAFK TRAPPC3 FLRT2 TMEM260 SELENOH GPATCH11 KCNJ5 SPEG SMUG1 CLHC1 FBXL2 STAMBPL1
HSPH1 MADCAM1 ZNF493 GFI1 KCNH8 CASP5 FAM81A HIKESHI CFAP298 KCNRG PLEKHA3 PGS1 RNASEH1 AP2A2 IGHV1-2 CLDN20 U2SURP INTS15 DYNC1LI2 ATP6V1G2 ABHD10 DIP2B TANC2 SEMA4A KAZALD1
SCML4 SH2D3A METTL25B PLD2 SPOUT1 FAM234B RUFY2 MEIKIN IGHM RAPH1 SERPING1 TMPO AGXT ANKDD1B RFX2 STEEP1 CPNE7 TMUB2 AUH SOCS2 PEX12 TMEM147 GOLGA8A CDHR2 C9orf78
STK39 ATAD2B PCYOX1 ZNF200 PCCA SLC20A2 INSYN1 DDO NCAPG SAPCD2 COX6A1 KIR3DX1 EOGT DLGAP1 BAALC MBOAT2 PSMG4 TNNT2 VAV2 TRAPPC9 RERG MIR1915HG RBAK VPS35 FAM204A
PMPCB XAB2 EPHA4 ROGDI DDX3X HCST LYRM7 TFPI2 DCLK2 CWF19L2 GSTT4 SLC41A2 GBP3 CSTPP1 WDR11 TBC1D9 PHF23 ARHGAP8 SMARCAL1 ZNF765 TMEM63B SNX29 KIAA1755 SLK PLPPR2
IL27RA CTU2 AWAT2 ZBTB24 PM20D2 ZNF823 MED28 SPRY4 EPN2 MGAT4A COQ6 ASPG HSPB1 TUBB6 ADAM10 FAM161B CYP4V2 FKBPL NUP160 IRS1 LRRC57 PIK3CD SNAPC2 P2RX1 MRPL32
TTC6 C12orf56 WBP1L ZC2HC1A RC3H2 SPO11 ATP2B3 ABCF3 MINPP1 NAIF1 TNFRSF25 RPS21 AMIGO1 PSMC2 HLF RAB14 ETNK1 MAIP1 CLEC2D RHOBTB3 COPE NEU3 HAUS7 MS4A6E TEKT1
RHOBTB1 CLK4 MORC4 INTS11 EPHX4 C9orf72 HNRNPUL2 C1QL1 NAT10 THSD1 CD6 MYLK4 MVB12A DPM1 DDX39A PLEKHG1 LEO1 ADRM1 HDAC2 GTF2IRD2B USP11 PPDPFL MAP3K3 PPP1R37 DDX5
TAS2R9 KCTD15 FAM174A SIRPB2 C2CD4B CDAN1 AQP6 PPARD PCCB SLC25A17 TMOD3 MRGPRG C2orf68 BCLAF3 DMAC2L STRN4 COL19A1 FMC1 KASH5 HSPB6 C14orf119 UBB HEXIM2 SLC51B CYREN
KRABD3 SMPDL3A CXorf65 UBE2E1 THADA TRBJ2-4 SDS RAI1 HVCN1 TENM4 HGSNAT NID2 HADHB MPHOSPH10 ZNF480 PPIL3 ECH1 BAX HTR2B DCDC2B GJC1 AKR7A2 KCNQ4 CRBN ZFX
TFR2 DDR2 SOX4 KRAS ABCC3 LRMDA TRIB1 TRAPPC14 PCSK9 RGPD8 PFDN2 CAND1 B3GNT2 OR2L3 CNNM2 SLC46A3 ZBTB45 LRRC1 NDEL1 TEX101 UBE2O TRBC2 PTPRS MACROD1 KL
FRMD8 OR5M1 TXNDC11 AMOTL1 QSOX2 MSN DENND4B GOSR1 SLC43A2 TIMM44 ISLR2 GYG2 PSMD10 CDYL2 BRIX1 THY1 VEPH1 YARS2 DPP8 TBX4 LBX2 MYH10 PHF11 WTAP NMNAT2
TDG SLC12A3 BRINP3 PLAGL1 BRD10 SMIM12 LHCGR FBRS MAPK14 C5orf24 DNPH1 PRC1 FGA PPWD1 STN1 HES4 ARL6IP5 ABHD4 YWHAH OMA1 KATNAL1 ST6GALNAC1 PDHX SYT8 A2M
ANKRD33B RCAN3 PPP2R1A TMEM126A HSD11B1L JAK2 THEM4 CORO1A ADIRF FLT3LG FBLIM1 PITPNM1 ELAVL2 MSS51 ING2 ARHGAP29 ASIP GDAP1L1 CCT6B ABI1 CD40 S1PR2 STRBP DOCK9 ADRA1D
PEX1 HLX OR6J1 ISCU RABGEF1 DOT1L COA8 ZNF324 RAVER1 ZBTB38 FAM227A SNAP47 TRIM47 QTRT2 FFAR2 ZNF391 TDRKH RHBDD3 OTUD6B EXOC1L UNG CSF2 UBL3 MAP9 WDCP
ITGB7 COPS3 FAM86B1 ID2 PIWIL3 TEX35 EIF2B4 ZNF683 CA8 ATP6V0E2 TAGLN2 OXA1L ERN2 TTC16 HDHD5 PEDS1 MMP24 SP9 ZNF407 TMIGD1 ZNF787 RNF114 WWOX RSL1D1 ZCRB1
PDX1 PDRG1 SH3PXD2B ANKRD53 LUC7L2 RASGEF1B C2CD4A USP6NL TIGD3 ELF2 CISD1 RAB44 CKS1B STIMATE-MUSTN1 KLHL5 AKAP7 ZNF865 GAK LTO1 DYNLT2 LZTS3 CDK4 CCDC40 MROH2A TAF9
INO80E LTB4R2 PEPD TIMM23 TUT7 HLA-DRB5 AHI1 SS18L2 KIF19 UBXN8 AKAP19 C14orf93 TPM2 SLC25A40 CDC27 BRS3 REV1 PUM1 PPP1R14C CLEC18C MTCP1 WDR88 FBXO2 MARCHF11 UCHL1
PPFIA2 NELFCD ETDC CFAP99 NBPF3 ZGLP1 SAA1 SPNS1 EID2B DOLPP1 HIBCH PIAS3 RANBP1 BRIP1 SERINC3 BLOC1S5-TXNDC5 CSTF3 TRDMT1 PSG3 NUP35 PITX3 TMSB15B MBP TRIM15 BOK
PTPN22 RHBG GRK7 VAT1L TNFSF13 EMX1 KBTBD7 CARF ELOF1 PDE4DIP HTATSF1 DIO1 PDLIM5 MYC ZNF746 ZC3H15 SRRM4 NDUFAF8 TGFBI C10orf71 SULT2A1 CYBC1 GNL1 RANBP9 BAHCC1
CCT7 H2AZ2 FAM240C GPN2 ZNF10 NUFIP1 DPY30 DYNLRB1 ZNF254 BORCS8 IFT54 AREL1 NCEH1 ANO1 GPBP1 TRMT10A SYTL4 ECI1 CDCA7L UBAC1 OBI1 TTLL7 TCAP IFT46 MKNK1
BCAP29 RRP1 EIF1 CCL15 SERPINA10 CSNK1A1 CLVS1 OR1D2 PTCD1 WFIKKN2 KLHDC7A MRPS33 LMF1 MROH1 SLC22A13 SERGEF CD2BP2 NCDN MRC2 WBP2NL POLR3H NAALAD2 METTL16 CACTIN ZNF143
ZDBF2 KYNU DIRAS2 CFP RGMA CCDC15 MCEE ITGBL1 CLEC1B RFC1 LGALS14 PRR5-ARHGAP8 NME2 CD3D YAE1 PIGR ABCB7 POLN LILRB2 ZNF790 PAFAH2 ADD1 ARPC1A ZSCAN23 CAMP
FAAH LYZL2 PRELID2 TXNDC17 PPP1R3C SCIN COG5 SETD1A DSCR8 ENDOU ADPGK PTHLH SNX32 ATP6AP2 TRIM68 C6orf62 ABR PROSER3 KIFAP3 ZNF862 PCDHA7 HMGB4 MTHFR AOAH ZNF596
PRDM7 ZNF776 BORCS7-ASMT EML4 GSS MBOAT1 PXT1 TNFRSF8 RGS10 RPS8 ZNF225 WNT5B ZNF224 PRAME TEX261 SSUH2 KRABD1 NUP188 JPH1 NRSN1 AHCTF1 ASTL CDC42BPB CSH2 CLEC10A
GLP2R UNC13B CHST5 TRAJ7 ANTXRL MAP2 NUAK1 ADAMTS2 CASS4 SYDE2 SLC5A3 RFX7 TRAPPC6A NET1 SUN1 PRRC2B TEX14 RILP VPS45 TAX1BP3 FAM90A1 HEPH CTSF CEBPZOS CDHR3
ARPC4-TTLL3 MRPS26 SAXO4 PHF2 CBLN2 TOX4 RIPK1 ECRG4 SEMA6C TMCC3 GOLGA1 FDPS ZNRD2 LSM3 ZNF181 TSSK2 SLC25A27 MICAL3 DNAAF10 ZC3H12A TNFSF8 ABRAXAS2 ADSS2 LURAP1 PPP1R21
FCGR3B ARF6 HES3 ECM2 AGBL4 EBPL HLA-DMB IFNE SIRPG CGB7 C1QA TTLL9 NOLC1 RNH1 RPS6KA2 B2M ZBED1 TBC1D25 RPP21 DNAH6 NEUROD2 KRT36 LATS2 MYOCD HEMK2
CLPP COX14 CMBL FARP2 OR1L6 ALAD RNF24 SPIN4 ZNF687 BAZ2B FOXD1 NR2C1 SMPD2 SKOR2 APOC3 ZNF18 TIMM23B FAM120A ATPAF1 VPS37C PLB1 TBC1D24 RFESD ACTR6 ST14
STAR FXYD2 CNGA1 CLPB CELA2B CACNA2D4 TBX2 GUCA1A NRIP1 MAPK13 ADA ACTR1A IQSEC1 ANGPTL4 LCA5 NDFIP1 COG6 LRP1 TAS2R14 TRBJ2-2P FAM180A MSI2 GIT1 PARVB NPPB
TRMT1L CNOT2 AMMECR1L BCL11A MDK MYOZ1 CFAP54 NR1D2 DHDH EPHA6 FBXO36 PSAPL1 SLC25A43 EI24 GRHL1 CCNE2 TEX28 RFPL3 NT5DC4 CPNE9 OR2AT4 GAB3 CDH5 SPDEF EPHB3
LEFTY1 SPRR3 HHIPL1 PIM2 NLGN1 OPN5 AP2S1 ANKHD1 COPZ1 TSLIG3A MSI1 LSM8 XIRP2 ZNF691 CYP2F1 FAM9B SYT4 GLI1 RPL35 ATP8B3 SPACA9 C11orf68 CACHD1 RARRES1 CHMP1A
RBM42 CNTN3 POLE3 H3-3A SDHC HHIP TRBJ2-2 PDE2A KAT6A HNF4A NLRX1 IGLJ2 NCBP1 ZNF880 CHRAC1 C13orf46 FTSJ3 MYPN TMEM64 CLPSL2 ANKRD34A DYNLT4 RNASEH2C CORO6 UBQLN2
CHCHD2 KLK15 ZNG1E DIPK2B DEXI UPK2 PPP1R3G POFUT4 EXOC3L4 TMEM167B PHOSPHO1 ZFAND6 PHF3 CCM2 PDLIM4 CISH CATSPERB MOB1A DNAAF3 ADA2 NUMBL RBX1 USP13 TBC1D31 ARL14EP
DIO2 MTA2 SNX13 ARHGEF3 TMEM126B CCHCR1 ZNF226 DNAJC30 PCDHB2 MT1X EGFL8 ZP4 LCE1D EHBP1 ZNF781 TXNRD3 RNPS1 RAPGEF1 USP27X SLC71A3P MED7 CDHR5 TFDP2 SLC39A2 COPA
AATF PSME4 NOXO1 PLD4 TRAJ11 RYR3 FANCE TUBG2 DCP1B NUFIP2 ADAM23 GNG11 SNCA LCT ZBTB20 DGKA NUCB1 GPATCH2 ZNF701 CEP152 SPATA12 EED RBBP8NL FAM110A PTGES3L
HADHA DDX31 STPG1 ABLIM2 LEFTY2 SERINC2 FBXL4 MMP16 ORM2 RAPGEF6 CYCS LPAR2 PNO1 ZNF485 RRP36 ALG1L2 PDCD4 NKAPL ZNF235 IDO2 CEACAM1 GGT1 ADCK2 SLC39A10 ARHGEF1
CASKIN2 KLHL10 RAD51B PI4KA OLIG3 EFR3A ZNF35 NR1H4 UCN2 TEN1 LAPTM5 SH2D1A MEN1 THUMPD2 KREMEN1 PGD CCDC88C PEX13 NKRF TSGA13 PRG4 ESR1 L3MBTL2 TMEM41B WDR27
DCLRE1A CCDC30 MLXIPL CYP2J2 ZC3HC1 LVRN RPLP1 CAT RIC3 RIMS2 CFAP92 TMPRSS15 ATP6V1C1 LHX8 ACSS2 LAMP3 EMCN LAMTOR4 RHOG SLC49A4 FREM1 FDXACB1 TOMM70 LAMA1 NGRN
XG ZDHHC11B ALPK2 TP53I3 HLA-DPB1 CFAP45 PCNX3 HPGD ZNF43 TSHZ2 POLH C8B CBX6 RPRML DCTN3 ANKRD49 PI4KB CCDC78 ZNF267 GNB1L CHRNA5 DPPA3 NMNAT1 GPR32 PMM2
ACLY PSRC1 REXO2 NT5C3B NIT1 ACKR5 NDE1 SLX4 PDE1A NTN4 CLEC16A LRP5L ERCC6 KCNF1 NOL12 UBALD2 ISM1 TRBV24-1 QTRT1 LANCL3 TTC33 KCNH6 LASP1 LPAR6 RB1
GPR137 GGA2 MYL5 IFI30 SHTN1 DUSP12 TMEM71 PPFIA3 SNORC MARK3 RBP5 HTR3D ZNF689 DNAJC25 PKP1 SLC6A1 PAXX DNAJC5 TMEM72 SLC4A3 NHLRC4 LYSMD3 NDUFV2 SLC13A5 CLASP2
RHOV SLC14A2 MNX1 ANKRD60 HOXC12 KLF10 RAB37 UTP6 SDR39U1 CCDC47 ACO1 DKK1 TMEM37 CNTFR FER PI4K2B MBLAC1 PLPP2 TTBK1 RIC8A MED6 RABAC1 ARMC7 IFNGR2 ZFYVE21
SHISA5 QPRT PCNX4 STK32A CMTM2 SARM1 PELP1 FIGNL1 GTPBP6 CHP1 C4BPB
